Organism: Mus musculus
Source: Gene Ontology annotations
Aspect: biological process
Evidence codes: IDA direct assay; IEA electronic annotation; IMP mutant phenotype; ISO sequence orthology; ISS sequence or structural similarity

Genes annotated directly (7):
- Atp7a (ATPase, copper transporting, alpha polypeptide): acts upstream of or within, IMP (results in acquisition of features of CD4-positive helper T cell) PMID:8434133
- Rorc (RAR-related orphan receptor gamma): involved in, IMP PMID:14691482
- Ptger4 (prostaglandin E receptor 4 (subtype EP4)): involved in, IDA PMID:19465928
- Ifitm3 (interferon induced transmembrane protein 3): acts upstream of or within, IMP PMID:30365177
- Il12b (interleukin 12b): involved in, ISS; IEA; ISO
- Ifitm2 (interferon induced transmembrane protein 2): acts upstream of or within, IMP PMID:30365177
- Pdp2 (pyruvate dehydrogenase phosphatase catalytic subunit 2): involved in, IMP PMID:30150402

Further genes annotated to more specific terms (46):
Ascl2, Batf, Bcl3, Cracr2a, Entpd7, Foxp1, Gadd45g, Gata3, Gpr183, Hmgb1, Icos, Icosl, Il10, Il12a, Il12rb1, Il12rb2, Il18r1, Il21, Il4, Il6, Il6ra, Irf4, Jak2, Kmt2a, Lef1,
Ly9, Men1, Mtor, Myb, Nfkbiz, Otud5, Pik3r1, Rc3h1, Rc3h2, Relb, Rora, Sema4a, Slamf6, Spn, Stat3, Stat4, Stat6, Tbk1, Tbx21, Tgfb1, Tmem98

GO term: T-helper cell differentiation
The process in which a relatively unspecialized thymocyte acquires specialized features of a T-helper cell.
Identifier: GO:0042093
Synonyms: helper T cell differentiation
Parent terms: is a CD4-positive, alpha-beta T cell differentiation
Child terms with annotated genes: T-helper cell lineage commitment (14); T-helper 1 cell differentiation (21); T-helper 2 cell differentiation (7); T follicular helper cell differentiation (11); T-helper 17 cell differentiation (13)
